Organism: Arabidopsis thaliana
Source: Gene Ontology annotations
Aspect: molecular function
Evidence codes: IBA biological aspect of ancestor; IDA direct assay; IEA electronic annotation; ISS sequence or structural similarity

Genes annotated directly (6):
- AT2G17850 (Rhodanese/Cell cycle control phosphatase superfamily protein): enables, IBA
- CNX5 (co-factor for nitrate, reductase and xanthine dehydrogenase 5): enables, IBA
- MST1: enables, IDA PMID:10951223; IEA; ISS PMID:10734224
- RDH2 (rhodanese homologue 2): enables, IDA PMID:10951223; IEA; ISS PMID:10734224
- STR16: enables, IDA PMID:12482606; IEA; IBA
- STR18: enables, IDA PMID:12482606; IEA; IBA

GO term: thiosulfate-cyanide sulfurtransferase activity
Catalysis of the reaction: thiosulfate + hydrogen cyanide = thiocyanate + sulfite + 2 H+.
Identifier: GO:0004792
Parent terms: is a sulfurtransferase activity
